# TG(18:1(9Z)/22:1(13Z)/22:6(4Z,7Z,10Z,13Z,16Z,19Z))

Organism: Homo sapiens
Source: Harmonizome dataset HMDB Metabolites of Enzymes
Set type: metabolite
Association: protein-metabolite associations by manual literature curation
Measurement: association by literature curation

Genes (34):
- APOA1 (apolipoprotein A1)
- APOA4 (apolipoprotein A4)
- APOA5 (apolipoprotein A5)
- APOB (apolipoprotein B)
- APOC3 (apolipoprotein C3)
- APOE (apolipoprotein E)
- CD36 (CD36 molecule (CD36 blood group))
- CEL (carboxyl ester lipase)
- CES1 (carboxylesterase 1)
- CETP (cholesteryl ester transfer protein)
- CPT1A (carnitine palmitoyltransferase 1A)
- CPT1B (carnitine palmitoyltransferase 1B)
- CPT2 (carnitine palmitoyltransferase 2)
- DGAT1 (diacylglycerol O-acyltransferase 1)
- DGAT2 (diacylglycerol O-acyltransferase 2)
- LIPA (lipase A, lysosomal acid type)
- LIPC (lipase C, hepatic type)
- LIPE (lipase E, hormone sensitive type)
- LIPF (lipase F, gastric type)
- LIPG (lipase G, endothelial type)
- LPL (lipoprotein lipase)
- MGLL (monoglyceride lipase)
- MOGAT1 (monoacylglycerol O-acyltransferase 1)
- MOGAT2 (monoacylglycerol O-acyltransferase 2)
- MOGAT3 (monoacylglycerol O-acyltransferase 3)
- MTTP (microsomal triglyceride transfer protein)
- P4HB (prolyl 4-hydroxylase subunit beta)
- PLB1 (phospholipase B1)
- PNLIP (pancreatic lipase)
- PNLIPRP1 (pancreatic lipase related protein 1)
- PNLIPRP2 (pancreatic lipase related protein 2 (gene/pseudogene))
- PNPLA3 (patatin like domain 3, 1-acylglycerol-3-phosphate O-acyltransferase)
- PNPLA4 (patatin like domain 4, phospholipase and triacylglycerol lipase)
- SLC27A1 (solute carrier family 27 member 1)

Link: http://www.hmdb.ca/metabolites/HMDB49979
